# ZNF512B (zinc finger protein 512B)

Organism: Homo sapiens
Source: ChEA3 tissue library, hematopoietic
Content: genes co-expressed with the factor in samples of this tissue

Co-expressed genes (300):
MTA1, PRRC2A, FBXL19, ZNF768, ZBTB12, ERF, HNRNPL, ATXN2L, GANAB, ZNF598, MAZ, PIEZO1, ANAPC2, CHPF2, SF3A2, AKT1, KDM5C, PPP6R1, TNRC18, ARHGDIA, NELFB, U2AF2, ATN1, PRR12, KHSRP,
CIC, ACTN4, MGAT4B, SCAF1, PTBP1, HNRNPUL1, EEF2, TRAF7, DCAF15, ZDHHC8, SMG5, RP11-958N24.1, PPAN-P2RY11, KLF16, INPPL1, SF1, SDF4, PKD1P1, NEURL4, PBX2, DGKZ, SENP3, MTSS2, APH1A, HNRNPUL2-BSCL2,
RAB35, PKN1, TBC1D9B, ILF3, NACC1, CAPN15, ARHGEF2, RALY, TELO2, FBRS, TRIM28, CTC-281F24.5, KCNAB2, TMEM259, BAG6, RP11-1212A22.1, RPS2, MBOAT7, RPS2P5, LZTS2, BTBD2, ACIN1, EIF4H, PRPF19, ATXN7L3,
MTA2, CSNK1G2, DAZAP1, NSMF, ATP2A2, REXO1, SNRNP70, NOP9, EIF4G1, PLXND1, SRRM2, GNB1, NCOR2, LRFN4, SCRIB, ZNF777, FURIN, SEC61A1, FLNA, GRIK5, UNC13D, MAP7D1, ZNF316, USP20, ZC3H7B,
SYNGAP1, PSMD3, EIF5A, CLCN7, HMGA1, INTS1, HDGF, CNOT3, UBALD1, YKT6, SPN, SREBF2, CCDC106, TSC22D4, USP19, CLSTN1, LENG8, PLEKHM2, TLE5, RPL23AP42, RAI1, ZNF865, NOP53, HDAC10, DVL1,
SPNS2, ANKRD52, CHD3, GRK2, ZNF219, CLASRP, LMF2, SART1, CICP14, PCNX3, CHTF8, SSBP4, TGFB1, RAVER1, MOGS, USF2, GNA15, LAMP1, DLST, NDOR1, ACADVL, SBF1, RIN3, STMN3, DNM2,
RPS24, ELK1, POLR2A, RAB5C, EIF4A1, INO80E, UBTF, ZNF646, SLC4A2, DLG4, LMNB2, ABHD16B, SZRD1, MYH9, SRRT, CEP131, MAPK8IP3, PNPLA2, CLUH, BLTP2, DDX39B, NRROS, ARFGAP1, HGS, LSM14B,
WDR5, RPS8, HNRNPUL2, TPT1, HNRNPM, SREBF1, DGCR2, POLD1, SUN2, MSN, PPP1R9B, CCAR2, FSCN1, DYNLL2, SMARCD1, RRBP1, CLPTM1, SF3A1, SUGP2, DPP7, LRP5, POM121, FZR1, PCSK4, WDTC1,
NOTCH1, HNRNPA0, SPINDOC, SCYL1, HSF1, HMG20B, RCC2, CAPN1, KMT2D, IRAK1, CCDC188, TAOK2, SELENON, RPL26, PPM1F, HNRNPK, ABHD17A, VARS1, MARK2, TMEM164, CENPB, SH3BP1, SLC39A7, NUMA1, ACAP3,
NFE2L1, BRAT1, H1-10, ACTR1B, PTPN23, CCDC97, THRA, GNB2, AC005943.2, SBNO2, NUP210, RPL7A, RP11-343C2.11, VAT1, ARHGAP4, STRN4, CHERP, CPXM1, SH3BP5L, EWSR1, DDX54, USP5, CPSF1, PARP10, UPF1,
CALM3, PHRF1, TMEM129, SYMPK, SLC38A10, FBRSL1, MLLT6, RPL11, ZYX, RPL6, RAB40C, RPL10A, RALGDS, BRD2, AP3D1, SLC2A4RG, LDB1, RPS4X, ATAD3A, KRABD3, TLN1, RPL22, SMIM17, GSK3A, DNAJC5,
SLC75A1, FPGS, CPSF7, FAM168B, SURF4, UBE2M, LRRC47, PCYT2, NUCB1, ATP1A1, PCBP1, YBX1, PFKL, TTLL12, MAST2, ESRRA, LRRC59, DHX37, ST3GAL4, ALX3, HCFC1, INPP5A, CALR, PPP3R1, FASN
